# TG(16:0/20:5(5Z,8Z,11Z,14Z,17Z)/20:3n6)

Organism: Homo sapiens
Source: Harmonizome dataset HMDB Metabolites of Enzymes
Set type: metabolite
Association: protein-metabolite associations by manual literature curation
Measurement: association by literature curation

Genes (34):
MOGAT2, PNPLA4, CEL, CPT2, MOGAT1, APOE, PNLIPRP2, PNLIPRP1, APOA5, SLC27A1, CD36, LIPA, PNPLA3, LIPF, DGAT1, APOA1, CES1, APOB, CPT1A, LIPC, APOA4, MOGAT3, CETP, LPL, MTTP,
LIPE, MGLL, PLB1, CPT1B, LIPG, DGAT2, PNLIP, P4HB, APOC3

Link: http://www.hmdb.ca/metabolites/HMDB44573
